Gene set: COPS2
Species: Homo sapiens
Database: Enrichr library BioPlex 2017
Set type: proteins that physically interact with the named protein or belong to its complex
Resource: http://bioplex.hms.harvard.edu/

Genes (32):
DENR CUL4A FEM1B KLHDC3 LRR1 SKP2 BTBD1 CUL2 FBXL14 DCAF4 COPS3 DET1 FBXO7 COPS6 APPBP2 COPS7A COPS8 KLHL10 BTBD2 COPS7B CUL3 FBXL5 COPS4 GPS1 COPS5
UBE2M CUL4B FBXO17 DDB2 DCAF11 APBB3 SYCE3
